Organism: Rattus norvegicus
Source: Gene Ontology annotations
Aspect: biological process
Evidence codes: IBA biological aspect of ancestor; IEA electronic annotation; ISO sequence orthology; ISS sequence or structural similarity

Genes annotated directly (8):
- Pglyrp4 (peptidoglycan recognition protein 4): involved in, IEA
- Defb28 (defensin beta 28): involved in, IBA
- Cst11 (cystatin 11): involved in, ISS
- Defb19 (defensin beta 19): involved in, IBA
- C8b (complement C8 beta chain): involved in, IEA; ISO
- Defb30 (defensin beta 30): involved in, IBA
- C8a (complement C8 alpha chain): involved in, IEA; ISO
- Defb21 (defensin beta 21): involved in, IBA; ISO

Genes annotated directly: involved in, ISO (8):
- Bpifa1 (BPI fold containing family A, member 1)
- C5 (complement C5)
- C6 (complement C6)
- C7 (complement C7)
- C8g (complement C8 gamma chain)
- C9 (complement C9)
- Defb1 (defensin beta 1)
- Lce3e (late cornified envelope 3E)

Further genes annotated to more specific terms (19):
Trem1 Dao Gbp4 Mpo Gbp7 Ctsg Pcyox1l Scnn1b Myd88 Trem3 Gbp2 Nlrp6 Ncf1 Gbp5 Cxcl1 Elane Tusc2 Gbp1 Arg1

GO term: killing of cells of another organism
Any process in an organism that results in the killing of cells of another organism, including in some cases the death of the other organism. Killing here refers to the induction of death in one cell by another cell, not cell-autonomous death due to internal or other environmental conditions.
Identifier: GO:0031640
Synonyms: killing of cells of other organism
Parent terms: is a cell killing; is a disruption of cell in another organism
Child terms with annotated genes: cytolysis in another organism (5); neutrophil-mediated killing of symbiont cell (14)
